Phenotype: normal protein sumoylation during vegetative growth
Species: Schizosaccharomyces pombe
Database: PomBase single-locus phenotype annotations
Description: A cellular process phenotype observed in the vegetative growth phase of the life cycle in which the sumoylation of one or more specific proteins, or of specific protein sites, is normal (i.e. indistinguishable from wild type).
Identifier: FYPO:0006887
Synonyms: normal protein sumolation during vegetative growth
Parent terms: is a normal protein modification during vegetative growth

Genes whose perturbation gives this phenotype (2):
- pmt3 (small ubiquitin-like modifier pmt3): pmt3-D81R (amino_acid_mutation, Not assayed or wild type, cell growth assay) PMID:21444718; pmt3-His6SUMO-L109K (amino_acid_mutation, Not assayed or wild type, Western blot assay) PMID:26537787
- cnd3 (condensin complex non-SMC subunit Cnd3): cnd3-K824R (amino_acid_mutation, Not assayed or wild type, Western blot assay) PMID:31072933
